Organism: Rattus norvegicus
Source: Rat Genome Database disease ontology annotations
Evidence codes: ISO sequence orthology; ISS sequence or structural similarity

Genes annotated directly (2):
- Bmp4 (bone morphogenetic protein 4): susceptibility, ISO PMID:21034624
- Enpp1 (ectonucleotide pyrophosphatase/phosphodiesterase 1): ISS from MouseDO | severity, ISO PMID:15834329

Disease: ossification of the posterior longitudinal ligament of spine
A connective tissue disease characterized by ectopic ossification of the posterior longitudinal spinal ligament resulting in spinal cord compression, myelopathy and hyperreflexia.
Identifier: DOID:0060887
Synonyms: OPLL
Parent terms: is a Ossification of Posterior Longitudinal Ligament
